Organism: Homo sapiens
Source: Harmonizome dataset PFOCR Pathway Figure Associations 2024
Set type: pathway
Association: protein-pathway associations extracted from figures in published literature
Measurement: association by literature curation

Genes (10):
- GDF3 (growth differentiation factor 3)
- NODAL (nodal growth differentiation factor)
- SMAD3 (SMAD family member 3)
- NOTCH1 (notch receptor 1)
- WNT11 (Wnt family member 11)
- SMAD2 (SMAD family member 2)
- CTNNB1 (catenin beta 1)
- GDF1 (growth differentiation factor 1)
- NANOG (Nanog homeobox)
- FZD7 (frizzled class receptor 7)

Gene set: PMC2913337__F2
Cross talk of the Nodal/Cripto-1 signaling pathway with Wnt, hypoxia, Notch, Oct-4, and Nanog signaling pathways (Pathway Figure Optical Character Recognition, )
Study: PMC2913337
Link: https://pfocr.wikipathways.org/figures/PMC2913337__F2.html
